# autosomal recessive nonsyndromic hearing loss 23

Organism: Homo sapiens
Source: GenCC gene-disease validity submissions

Genes (1):
- PCDH15 (protocadherin related 15): strong (autosomal recessive, Labcorp Genetics (formerly Invitae)) PMID:1457075 PMID:14570705; definitive (autosomal recessive, Laboratory for Molecular Medicine)

Identifier: MONDO:0012293
